Disease: Familial Pancreatic Carcinoma
Species: Homo sapiens
Database: Rat Genome Database disease ontology annotations
Identifier: DOID:9004083
Parent terms: is a pancreatic cancer; is a carcinoma
Evidence codes: IAGP association of genotype and phenotype; IEP expression pattern

Genes annotated directly (84):
- CPLANE1 (ciliogenesis and planar polarity effector complex subunit 1): IAGP from ClinVar PMID:25741868
- DNASE1L3 (deoxyribonuclease 1L3): IAGP from ClinVar PMID:25741868
- VHL (von Hippel-Lindau tumor suppressor): IAGP from ClinVar PMID:17024664
- RAB3GAP2 (RAB3 GTPase activating non-catalytic protein subunit 2): IAGP from ClinVar; IAGP from ClinVar PMID:25741868
- DNAJB11 (DnaJ heat shock protein family (Hsp40) member B11): IAGP from ClinVar PMID:25741868
- TOR1AIP1 (torsin 1A interacting protein 1): IAGP from ClinVar PMID:25741868
- DPYD (dihydropyrimidine dehydrogenase): IAGP from ClinVar PMID:10071185
- APOA4 (apolipoprotein A4): IEP PMID:16815451
- SP110 (SP110 nuclear body protein): IAGP from ClinVar; IAGP from ClinVar PMID:25741868
- NALF1 (NALCN channel auxiliary factor 1): IAGP from ClinVar PMID:25741868
- SCN5A (sodium voltage-gated channel alpha subunit 5): IAGP from ClinVar PMID:24033266
- SMARCAL1 (SNF2 related chromatin remodeling annealing helicase 1): IAGP from ClinVar PMID:25741868
- FLT4 (fms related receptor tyrosine kinase 4): IAGP from ClinVar PMID:25741868
- OTOF (otoferlin): IAGP from ClinVar PMID:19250381
- IFT74 (intraflagellar transport 74): IAGP from ClinVar; IAGP from ClinVar PMID:17576681
- BRWD3 (bromodomain and WD repeat domain containing 3): IAGP from ClinVar; IAGP from ClinVar PMID:25741868
- KANK1 (KN motif and ankyrin repeat domains 1): IAGP from ClinVar; IAGP from ClinVar PMID:28492532
- LYST (lysosomal trafficking regulator): IAGP from ClinVar PMID:24033266
- THADA (THADA armadillo repeat containing): IAGP from ClinVar PMID:25741868
- FAT1 (FAT atypical cadherin 1): IAGP from ClinVar PMID:25741868
- PPP2R3A (protein phosphatase 2 regulatory subunit B''alpha): IAGP from ClinVar PMID:25741868
- ALS2 (alsin Rho guanine nucleotide exchange factor ALS2): IAGP from ClinVar PMID:17576681; IAGP from ClinVar PMID:28492532
- PTGS1 (prostaglandin-endoperoxide synthase 1): IAGP from ClinVar PMID:25741868
- BRCA1 (BRCA1 DNA repair associated): IAGP from ClinVar PMID:21520333; IAGP from ClinVar PMID:25741868
- CEP63 (centrosomal protein 63): IAGP from ClinVar PMID:18414213
- COL4A5 (collagen type IV alpha 5 chain): IAGP from ClinVar PMID:10094548
- FANCB (FA complementation group B): IAGP from ClinVar PMID:28492532
- SBDS (SBDS ribosome maturation factor): IAGP from ClinVar PMID:12496757
- DUT-AS1 (DUT antisense RNA 1): IAGP from ClinVar PMID:25741868
- NAA50 (N-alpha-acetyltransferase 50, NatE catalytic subunit): IAGP from ClinVar; IAGP from ClinVar PMID:25741868
- UCHL1 (ubiquitin C-terminal hydrolase L1): IAGP from ClinVar PMID:25741868
- PIK3CD (phosphatidylinositol-4,5-bisphosphate 3-kinase catalytic subunit delta): IAGP from ClinVar PMID:25741868
- STK11 (serine/threonine kinase 11): IAGP from ClinVar PMID:14970844; IAGP from ClinVar PMID:16287113; IAGP from ClinVar PMID:19340305; 2 more
- MEGF10 (multiple EGF like domains 10): IAGP from ClinVar PMID:24033266
- CLCN2 (chloride voltage-gated channel 2): IAGP from ClinVar PMID:25741868
- TMEM67 (transmembrane protein 67): IAGP from ClinVar; IAGP from ClinVar PMID:18327255
- GLDC (glycine decarboxylase): IAGP from ClinVar PMID:25741868
- SERAC1 (serine active site containing 1): IAGP from ClinVar PMID:25741868
- SLC39A7 (solute carrier family 39 member 7): IAGP from ClinVar PMID:25741868
- PRKN (parkin RBR E3 ubiquitin protein ligase): IAGP from ClinVar PMID:28492532
- KRAS (KRas proto-oncogene, GTPase): IAGP from ClinVar PMID:15696205; IAGP from ClinVar PMID:16474404; IAGP from ClinVar PMID:25741868
- CRYZ (crystallin zeta): IAGP from ClinVar PMID:25741868
- PEX1 (peroxisomal biogenesis factor 1): IAGP from ClinVar PMID:25741868
- BARD1 (BRCA1 associated RING domain 1): IAGP from ClinVar PMID:25085752; IAGP from ClinVar PMID:25741868
- SEC63 (SEC63 protein translocation regulator): IAGP from ClinVar PMID:25741868
- COG2 (component of oligomeric golgi complex 2): IAGP from ClinVar PMID:25741868
- HSPG2 (heparan sulfate proteoglycan 2): IAGP from ClinVar; IAGP from ClinVar PMID:28492532
- RARS2 (arginyl-tRNA synthetase 2, mitochondrial): IAGP from ClinVar PMID:25741868
- ATM (ATM serine/threonine kinase): IAGP from ClinVar PMID:25741868
- NUP205 (nucleoporin 205): IAGP from ClinVar PMID:25741868
- TP53 (tumor protein p53): IAGP from ClinVar PMID:10411893; IAGP from ClinVar PMID:10761705; IAGP from ClinVar PMID:11782540; 3 more
- SZT2 (SZT2 subunit of KICSTOR complex): IAGP from ClinVar PMID:25741868
- CARD9 (caspase recruitment domain family member 9): IAGP from ClinVar PMID:25741868
- BRCA2 (BRCA2 DNA repair associated): IAGP from ClinVar PMID:11802209; IAGP from ClinVar PMID:15876480; IAGP from ClinVar PMID:18627636; 2 more
- SOS1 (SOS Ras/Rac guanine nucleotide exchange factor 1): IAGP from ClinVar; IAGP from ClinVar PMID:10675333
- AARS2 (alanyl-tRNA synthetase 2, mitochondrial): IAGP from ClinVar PMID:28492532
- DBT (dihydrolipoamide branched chain transacylase E2): IAGP from ClinVar PMID:25741868
- EXOSC9 (exosome component 9): IAGP from ClinVar PMID:16199547
- TCOF1 (treacle ribosome biogenesis factor 1): IAGP from ClinVar PMID:25741868
- NDUFS4 (NADH:ubiquinone oxidoreductase subunit S4): IAGP from ClinVar PMID:28492532
- PDHA1 (pyruvate dehydrogenase E1 subunit alpha 1): IAGP from ClinVar PMID:25741868
- MBD4 (methyl-CpG binding domain 4, DNA glycosylase): IAGP from ClinVar PMID:25741868
- COL7A1 (collagen type VII alpha 1 chain): IAGP from ClinVar; IAGP from ClinVar PMID:25741868
- SAMD11 (sterile alpha motif domain containing 11): IAGP from ClinVar PMID:25741868
- PIGA (phosphatidylinositol glycan anchor biosynthesis class A): IAGP from ClinVar PMID:10087994
- GBE1 (1,4-alpha-glucan branching enzyme 1): IAGP from ClinVar PMID:17576681
- PALB2 (partner and localizer of BRCA2): IAGP from ClinVar PMID:17200668; IAGP from ClinVar PMID:21618343; IAGP from ClinVar PMID:22692731; 2 more
- WDR36 (WD repeat domain 36): IAGP from ClinVar PMID:25741868; IAGP from ClinVar PMID:28492532
- SNRPE (small nuclear ribonucleoprotein polypeptide E): IAGP from ClinVar PMID:25741868
- SMAD4 (SMAD family member 4): IAGP from ClinVar PMID:10764709; IAGP from ClinVar PMID:25186627; IAGP from ClinVar PMID:25741868
- DCTN1 (dynactin subunit 1): IAGP from ClinVar PMID:19506225
- P3H1 (prolyl 3-hydroxylase 1): IAGP from ClinVar PMID:25741868
- WASHC5 (WASH complex subunit 5): IAGP from ClinVar PMID:25741868
- ITSN2 (intersectin 2): IAGP from ClinVar PMID:28492532
- TTN (titin): IAGP from ClinVar; IAGP from ClinVar PMID:23861362
- TRAPPC9 (trafficking protein particle complex subunit 9): IAGP from ClinVar PMID:25741868
- CDKN2A (cyclin dependent kinase inhibitor 2A): IAGP from ClinVar PMID:15705881
- DNAJC13 (DnaJ heat shock protein family (Hsp40) member C13): IAGP from ClinVar; IAGP from ClinVar PMID:25741868
- AP5Z1 (adaptor related protein complex 5 subunit zeta 1): IAGP from ClinVar PMID:25741868
- HADHB (hydroxyacyl-CoA dehydrogenase trifunctional multienzyme complex subunit beta): IAGP from ClinVar PMID:25741868
- FREM1 (FRAS1 related extracellular matrix 1): IAGP from ClinVar PMID:25736269
- MAP3K7 (mitogen-activated protein kinase kinase kinase 7): IAGP from ClinVar PMID:28492532
- PDGFRA (platelet derived growth factor receptor alpha): IAGP from ClinVar; IAGP from ClinVar PMID:20169295
- ACOT9 (acyl-CoA thioesterase 9): IAGP from ClinVar PMID:25741868

Genes annotated directly: IAGP from ClinVar (1083):
AAK1, ABCA1, ABCA13, ABCB8, ABCC10, ABCC5, ABCD3, ABCE1, ABHD1, ABHD11, ABRACL, ACAP2, ACAP3, ACHE, ACOT11, ACOXL, ACP1, ADAM32, ADAMTS16, ADAMTS9, ADCK2, ADCY1, ADCY3, ADD1, ADGRA3,
ADGRF1, ADGRG2, ADGRG7, ADGRV1, ADH5, ADI1, ADIPOR1, AFDN, AFG1L, AGAP1, AGBL5, AGFG1, AGMO, AGO4, AGPAT5, AGPS, AGR3, AHCTF1, AIDA, AIF1, AK9, AKNA, ALDH1L1, ALLC, ALPP,
ANAPC4, ANKMY1, ANKRD35, ANKRD36, ANKRD36B, ANKRD44, ANKS1A, ANXA13, ANXA5, ANXA6, AOPEP, AOX1, APC, ARAF, ARB2A, ARHGAP29, ARHGEF10L, ARHGEF16, ARHGEF33, ARID1B, ARL4A, ARL6IP6, ARL8B, ASAP1, ASAP3,
ASMT, ASPH, ASS1, ATF6B, ATG12, ATG9A, ATP13A3, ATP1A1, ATP2B4, ATP2C1, ATP6V0B, ATP8B2, ATXN1, AWAT1, BAG6, BATF3, BBS5, BBS7, BCL11A, BCL2L11, BDH2, BICRAL, BIRC6, BLOC1S5, BLTP1,
BOC, BOD1L1, BOK, BRD10, BROX, BSN-DT, BTN3A2, BTNL3, C1orf21, C1QTNF2, C2orf76, C8orf74, C9orf43, CA1, CACNA2D3, CALCR, CAMK2A, CAMKMT, CAMTA1, CANX, CAP2, CAPN10, CASC8, CASD1, CATSPERE,
CC2D1B, CCDC171, CCDC18, CCDC191, CCDC25, CCDC28A-AS1, CCDC28B, CCDC50, CCDC69, CCHCR1, CCNI, CCNI2, CCNL2, CCT6A, CD109, CD164, CD2AP, CD8A, CDC42SE2, CDC50A, CDH6, CDHR3, CDKL5, CDKN2B-AS1, CDYL,
CEMIP2, CENPP, CEP170, CEP41, CEPT1, CERS2, CFAP65, CFAP95, CGN, CHD7, CHTOP, CIBAR1-DT, CIRSR, CLASP2, CLCN6, CLIC3, CLIC4, CLK2, CLSPN, CLSTN2, CLTB, CNBP, CNGB3, CNIH4, CNKSR1,
CNN3, CNOT4, CNOT6, CNOT6L, CNOT7, CNPPD1, CNTN6, CNTNAP2, CNTRL, COL12A1, COL14A1, COL19A1, COL22A1, COL27A1, COL4A4, COL5A2, COL6A3, COLEC11, COPS4, COPS8, COPS9, CORO2A, CPED1, CPNE5, CPO,
CPSF1, CPVL, CRH, CRHR2, CROCC, CSDE1, CSF1, CSMD2, CTTNBP2, CUL1, CUL4B, CUL9, CWC22, CYB5R1, CYP2U1, CYRIB, DAAM2, DAB1, DAB2IP, DAGLB, DAPP1, DBN1, DCAF8, DCBLD1, DCLK2,
DCP1A, DCUN1D4, DDHD2, DDI2, DDR1, DDX60L, DEDD, DENND4B, DGKB, DGKG, DHRS9, DHX16, DHX36, DIRC3, DMD, DMRT1, DMRT2, DMTN, DMXL1, DNAH14, DNAH6, DNAH7, DNAI4, DNAJC10, DNAJC21,
DNAJC8, DNER, DNMT3A, DOK3, DPH7, DPP7, DPYSL2, DRC1, DROSHA, DTL, DTNB, DUSP23, DUSP7, DVL3, DYNC1I2, DYNC2I1, DYSF, ECPAS, ECT2, EDEM1, EEIG1, EEPD1, EFNA5, EFR3B, EGFL7,
EHMT2, EIF2A, EIF3H, EIF4G3, ELMO1, EMCN, ENAH, ENPP1, ENTPD2, EPB41, EPB41L4A, EPHA10, EPHA4, EPHA8, EPHB4, EPHB6, EPHX1, EPO, EPS15, ERI1, ESR1, ESYT3, ETV5, ETV7, EXOC3,
EXOC4, EXOSC10, F11R, FAAH, FALEC, FAM117B, FAM120A, FAM131A, FAM13B, FAM185A, FAM20C, FAM219A, FAM53A, FAM8A1, FANCD2, FARP2, FBN2, FBXL4, FBXL5, FBXO38, FBXO42, FBXW11, FBXW5, FCN3, FCRL5,
FGD5, FHIP1A, FIRRM, FKBP15, FKBP9, FLNB, FN1, FNBP1L, FNDC1, FNDC3B, FNDC5, FOXJ3, FOXP4, FPGS, FRAS1, FRK, FSD1L, FSIP2, FSTL4, FSTL5, FYN, GABPB2, GABRB2, GALNT15, GALNT17,
GALNT2, GALNT7, GAP43, GARNL3, GBP5, GCFC2, GCNA, GDAP2, GEM, GET4, GFM2, GFPT2, GIGYF1, GIGYF2, GK, GLCCI1, GLI4, GLS, GMCL1, GMPPB, GNAT3, GNB1, GNPDA1, GOLGA1, GOLGA2,
GOLGA4, GOLGB1, GOLM1, GORAB, GORASP1, GPATCH4, GPBP1, GPHRA, GPLD1, GPR107, GPR155, GPR85, GPSM1, GPT, GRAMD2B, GSAP, GSDMC, GSDMD, GSN, GTF2IRD1, GTF3C3, GUF1, HAT1, HAVCR1, HCG22,
HCG27, HCG9, HCLS1, HDAC4, HEATR5B, HECW1, HEG1, HELQ, HES6, HIP1, HIVEP1, HLA-A, HLA-B, HLA-C, HLA-DMA, HLA-DQA1, HLA-DQA2, HLA-DRB1, HLA-DRB5, HMCN1, HNRNPA3, HNRNPAB, HNRNPU, HOPX, HSF1,
HSPA4, HSPBAP1, HUS1, IARS2, IBA57, ICE1, IDUA, IFRD1, IGF2BP3, IGF2R, IL15, IL17RD, IL1R1, IL1RAP, INPP4A, INTS1, INTS8, IQANK1, IQGAP3, IQUB, IRAK1, ITGA2, ITGA9, ITGAV, ITGB8,
ITIH4, ITPR1, ITPR3, ITPRID1, JAKMIP1, JARID2, JPH1, JRK, KAT2B, KAZN, KCMF1, KCNE4, KCNH8, KCNIP1, KCNK16, KCNK17, KCNT1, KCNT2, KCP, KCTD9, KDM3A, KIAA0319, KIDINS220, KIF13B, KIF17,
KIF1A, KIF21B, KIF3A, KIF5C, KIRREL1, KLF10, KLHDC8B, KLHDC9, KLHL27, KMT2C, KMT2E, KPNA1, LAMA2, LAMC1, LAMC3, LARP1, LATS1, LCLAT1, LGALS8, LIN54, LINC00608, LINC01239, LINC01299, LINC01621, LINC02226,
LINC02872, LINC03219, LMAN2, LMLN, LOC100505912, LOC646736, LPA, LPCAT1, LPIN1, LPP, LRBA, LRCH2, LRGUK, LRIG1, LRP1B, LRPAP1, LRPPRC, LRRC14B, LRRC31, LRRC34, LRRCC1, LRRFIP1, LSG1, LVRN, LYPD6B,
LYPLAL1, LZTFL1, MAD1L1, MAGED2, MAGI2-AS3, MAGI3, MANEA, MANF, MAOB, MAP3K20, MAP3K21, MAP4K3, MAP7D1, MARCO, MARK1, MAST2, MAST4, MBNL1, MCC, MCCC1, MCF2L2, MCL1, MCM3, MCTP1, MDFIC,
MDM4, ME1, MED14, MED27, MEGF6, MEIKIN, MELTF, MEP1A, METAP1, METTL6, METTL8, MFSD8, MGAT4A, MIB2, MICA, MICAL1, MICALL2, MIGA2, MLF1, MLPH, MMAA, MMRN1, MMS22L, MOGS, MORC1,
MORF4L2-AS1, MPDZ, MREG, MRFAP1L2, MRM2, MRPL20-AS1, MRPL24, MRPS2, MSH2, MSL3, MTFR1, MTMR11, MTMR8, MTO1, MTR, MTREX, MTSS1, MUC4, MXD1, MYBPH, MYOM3, MYSM1, MZT2A, N4BP3, NAPRT,
NBEAL1, NBPF1, NCAPG2, NCAPH, NCK2, NCKAP1, NDC1, NDUFA1, NDUFS1, NECTIN3, NEK6, NEMP2, NEURL1B, NFASC, NFKBIZ, NID1, NLRP3, NMI, NOL6, NOL9, NOP58, NOS3, NOSTRIN, NPC1L1, NPHP1,
NPHP3-AS1, NPL, NPR2, NPR3, NR1D2, NR3C1, NR6A1, NRK, NSD2, NSL1, NSMF, NT5C3A, NTNG2, NTRK2, NUCLEOLIN, NUDCD1, NUGGC, NUP153, NUP155, NUP188, NUS1, NVL, NXF3, OBSCN, OPLAH,
OR2W1-AS1, ORC3, ORM2, ORMDL1, OXR1, P3H2, PABIR2, PABPC4, PACC1, PALM2AKAP2, PALS2, PARD3B, PARL, PARP15, PATJ, PAXIP1, PBRM1, PCDH1, PCNX2, PCSK5, PCSK9, PDK1, PDLIM5, PDLIM7, PDS5A,
PER2, PER3, PEX10, PEX2, PHF20L1, PHF24, PHF3, PHLDB2, PHYHIP, PHYKPL, PIGV, PIK3R1, PIK3R4, PILRA, PINX1, PIWIL2, PJA2, PKD1L1, PKD2, PLA2G12A, PLA2R1, PLAT, PLCH2, PLCL2, PLEKHF2,
PLEKHM2, PLK3, PLOD3, PLPBP, PLPP3, PLPPR1, PLXND1, PNKD, PNO1, PNPLA8, POC5, PODN, POLD2, POLE4, PON1, POP1, POU2F1, PPARGC1B, PPAT, PPIP5K2, PPP1R11, PPP1R12B, PPP1R2, PPP1R21, PPP1R35,
PPP1R3B, PPP2R2B, PPP3R1, PRDM1, PRDM2, PRDM6, PRKCI, PRKCZ, PRKX, PRL, PRPF4, PRRC2A, PRRC2C, PRSS16, PSD2, PSD4, PSMD1, PTGES2, PTK2, PTPN18, PTPRD, PTPRN, PTPRU, PUF60, PUS10,
PUSL1, QDPR, QTMAN, RAD23B, RALGPS1, RANBP17, RAPGEF6, RARRES1, RARRES2, RASEF, RASSF6, RBBP5, RBM33, RCAN3, RECK, REG4, RELN, REPS2, RERE, RETSAT, RFC1, RGL1, RGL2, RGS3, RHPN1,
RIF1, RIMS2, RMP64, RNF123, RNF130, RNF145, RNF20, RNF207, RNF217-AS1, RNF25, RNGTT, ROBO2, ROCK2, ROS1, RPF1, RPIA, RPL10A, RPL11, RPL32, RPRD2, RPS14, RPS18, RPS6, RPS6KA3, RRAGD,
RREB1, RUBCN, RYR2, SACK1H, SACM1L, SAMTOR, SATB2, SCAF8, SCML4, SCN9A, SCNN1D, SCP2, SCRIB, SDC2, SDC3, SDCCAG8, SEC22A, SEL1L3, SEMA6A, SENP5, SENP7, SEPTIN14, SERPINE1, SERPINI1, SETD2,
SETDB1, SETX, SFMBT1, SGK1, SH2D2A, SH2D5, SH3BP2, SH3BP4, SH3D19, SH3TC1, SHARPIN, SHB, SIDT1, SIKE1, SIPA1L2, SKIC3, SKIL, SLC12A8, SLC12A9, SLC13A4, SLC22A14, SLC22A3, SLC23A3, SLC25A25, SLC25A36,
SLC25A48, SLC26A4-AS1, SLC26A5, SLC26A9, SLC29A1, SLC2A6, SLC30A8, SLC33A1, SLC35F5, SLC36A1, SLC44A4, SLC49A4, SLC4A3, SLC5A9, SLC66A3, SLC9A3, SLCO5A1, SLIT3, SMAD1, SMARCAD1, SMARCC1, SMARCD3, SMG5, SMPD2, SNAP91,
SNHG28, SNX12, SNX17, SNX2, SNX8, SNX9, SORBS2, SORCS2, SORT1, SOX13, SP100, SPAG1, SPATS1, SPATS2L, SPC25, SPDYE3, SPEF2, SPRED2, SPRTN, SPRY1, SPSB1, SPTAN1, SQSTM1, SRGAP3, SRPK1,
SRRM3, SRRT, ST18, STAG1, STAG3, STARD3NL, STK10, STK32B, STK36, STOM, STRIP2, STX17, STX18, STXBP3, STXBP5, SUGT1P4-STRA6LP-CCDC180, SULT1E1, SUMF1, SURF1, SUSD1, SYNE1, SYNPO, TACC3, TAF6, TASOR,
TATDN1, TBC1D19, TBC1D22B, TBC1D32, TBC1D5, TBL1XR1, TBR1, TBXAS1, TBXT, TDO2, TDRKH, TECPR1, TEKT2, TFAP2D, TFCP2L1, TFDP2, TFEB, TGFBR1, THBS4, THEMIS, THG1L, THSD7B, THUMPD3, TIA1, TIPARP,
TJP2, TLK1, TLN1, TLR9, TMEM131L, TMEM141, TMEM163, TMEM209, TMEM214, TMEM248, TMEM41A, TMEM52, TMEM63B, TNFRSF4, TNFRSF8, TNIK, TNK2, TNKS, TNS1, TOPORS, TP73, TPMT, TPR, TPRA1, TPRG1L,
TRAK1, TRIM24, TRIM35, TRIM38, TRIM61, TRIM67, TRIP12, TRIQK, TRNP1, TRRAP, TSTD2, TTC1, TTC14, TTC21B, TTC22, TTC23L, TTC31, TTC34, TTL, TTLL4, TUT4, TWIST1, TXNDC9, TXNRD3, TYW1B,
U2SURP, UBA7, UBAC1, UBAP1, UBAP2L, UBE2H, UBE3C, UBN2, UBR4, UBR5, UBXN10, UBXN11, UBXN2A, UBXN2B, UBXN4, UGDH, UNC80, UPK3B, UPP1, UQCRQ, USP11, USP13, USP20, USP24, USP33,
USP48, UTRN, VANGL2, VAV3, VILL, VPS13A, VPS13D, VPS41, VPS50, VPS8, VWA3B, WDR1, WDR3, WDTC1, WNK3, WRN, WWC2, WWC3, XDH, XIRP2, XKR5, XPC, XRN1, YEATS2, YTHDC2,
YTHDF3, ZAN, ZBTB47, ZBTB49, ZC3H12A, ZC3HAV1L, ZCWPW1, ZDHHC11, ZFP57, ZFX-AS1, ZFYVE9, ZMIZ2, ZMYND19, ZNF12, ZNF141, ZNF2, ZNF250, ZNF300, ZNF316, ZNF34, ZNF354B, ZNF445, ZNF451, ZNF517, ZNF623,
ZNF630, ZNF638, ZNF655, ZNF687, ZNF783, ZNF853, ZRANB3, ZSCAN12
